microRNA set: centrosome cycle (GO:0007098)
Species: Mus musculus
Database: miEAA, GO Annotations indirect mature

microRNAs (97):
mmu-miR-24-3p, mmu-miR-181a-5p, mmu-miR-3963, mmu-miR-665-3p, mmu-miR-466m-3p, mmu-miR-466o-3p, mmu-miR-324-3p, mmu-miR-126a-5p, mmu-miR-1971, mmu-miR-466p-3p, mmu-miR-875-3p, mmu-miR-384-5p, mmu-miR-16-5p, mmu-miR-10b-5p, mmu-miR-129-1-3p, mmu-miR-139-5p, mmu-miR-374c-5p, mmu-miR-19b-3p, mmu-miR-3057-3p, mmu-miR-706, mmu-miR-3110-5p, mmu-miR-30d-5p, mmu-miR-292a-5p, mmu-miR-212-3p, mmu-miR-30e-5p,
mmu-miR-5125, mmu-miR-26a-5p, mmu-miR-466b-3p, mmu-miR-1195, mmu-miR-30b-5p, mmu-miR-290a-5p, mmu-miR-3059-5p, mmu-let-7b-5p, mmu-miR-381-3p, mmu-miR-466a-3p, mmu-miR-132-3p, mmu-miR-592-5p, mmu-miR-3064-5p, mmu-miR-466d-3p, mmu-miR-223-3p, mmu-miR-654-3p, mmu-miR-759, mmu-miR-15b-5p, mmu-miR-804, mmu-miR-466f-3p, mmu-miR-188-3p, mmu-miR-322-5p, mmu-miR-1b-5p, mmu-miR-297a-5p, mmu-miR-3073a-3p,
mmu-miR-7b-5p, mmu-miR-204-5p, mmu-miR-190a-5p, mmu-miR-195a-5p, mmu-miR-3473c, mmu-miR-758-3p, mmu-miR-466i-3p, mmu-miR-329-3p, mmu-miR-669n, mmu-miR-30a-5p, mmu-miR-211-5p, mmu-miR-495-3p, mmu-miR-149-5p, mmu-miR-467g, mmu-miR-331-3p, mmu-miR-362-3p, mmu-miR-340-5p, mmu-miR-30c-5p, mmu-miR-3076-3p, mmu-miR-129-2-3p, mmu-miR-34a-5p, mmu-miR-136-5p, mmu-miR-3085-3p, mmu-miR-761, mmu-miR-10a-5p,
mmu-miR-3082-5p, mmu-miR-369-3p, mmu-miR-1981-5p, mmu-miR-3475-3p, mmu-miR-214-3p, mmu-miR-539-3p, mmu-miR-351-5p, mmu-miR-301b-3p, mmu-miR-346-5p, mmu-miR-327, mmu-miR-3089-5p, mmu-miR-15a-5p, mmu-miR-466c-3p, mmu-miR-339-5p, mmu-miR-9-5p, mmu-miR-297b-3p, mmu-miR-5135, mmu-miR-1192, mmu-miR-466e-3p, mmu-miR-1958, mmu-miR-3971, mmu-miR-125a-5p
